Organism: Homo sapiens
Source: Rat Genome Database Pathway Ontology annotations
Evidence codes: ISO sequence orthology; TAS traceable author statement

Genes annotated directly (12):
- GRK6 (G protein-coupled receptor kinase 6): TAS PMID:16484629
- ARRB1 (arrestin beta 1): TAS PMID:16918397
- CRH (corticotropin releasing hormone): TAS PMID:16484629; ISO PMID:12942143
- GRK3 (G protein-coupled receptor kinase 3): TAS PMID:16484629
- CRHBP (corticotropin releasing hormone binding protein): TAS PMID:16484629
- ARRB2 (arrestin beta 2): TAS PMID:16918397
- UCN (urocortin): TAS PMID:16484629
- CRHR2 (corticotropin releasing hormone receptor 2): TAS PMID:16484629; ISO PMID:12942143
- GNAS (GNAS complex locus): TAS PMID:16484629
- CRHR1 (corticotropin releasing hormone receptor 1): TAS PMID:16484629; ISO PMID:12942143
- UCN3 (urocortin 3): TAS PMID:16484629
- UCN2 (urocortin 2): TAS PMID:16484629

Pathway: corticotropin-releasing hormone signaling pathway
Corticotropin-releasing hormone is secreted by the hypothalamus in response to stress or fear and signaling through its receptors stimulates secretion of corticotropic (adrenocorticotropic, ACTH) hormone by the anterior pituitary. ACTH is one of the cleavage products of pro-opiomelanocortin (POMC).
Identifier: PW:0000493
Parent terms: is a peptide and protein hormone signaling pathway
